microRNA set: Zwint
Species: Mus musculus
Database: miEAA, miRTarBase mature

microRNAs (3):
- mmu-miR-344d-3p
- mmu-miR-344e-3p
- mmu-miR-410-3p
